# varicosity

Organism: Sus scrofa
Source: Gene Ontology annotations
Aspect: cellular component
Evidence codes: IEA electronic annotation

Non-terminal inflated portion of the axon, containing the specialized apparatus necessary to release neurotransmitters.

Genes annotated directly (3):
- MGLL (monoglyceride lipase): located in, IEA
- SLITRK1 (SLIT and NTRK like family member 1): located in, IEA
- DAGLA (diacylglycerol lipase alpha): located in, IEA

Identifier: GO:0043196
Parent terms: is a cellular anatomical structure; part of main axon
